Set: transcription from mitochondrial promoter (GO:0006390)
Species: Drosophila melanogaster
Database: FlyEnrichr library GO Biological Process 2018
Set type: genes annotated to a Gene Ontology biological process

Genes (9):
mtTFB1, mTerf5, mtTFB2, mTerf3, PolrMT, Rim2, mRpL12, CG15390, mTTF
